Organism: Mus musculus
Source: miEAA, GO Annotations indirect mature

microRNAs (211):
mmu-miR-23b-3p, mmu-miR-29b-3p, mmu-miR-466m-3p, mmu-miR-185-5p, mmu-miR-1929-5p, mmu-miR-363-3p, mmu-miR-466q, mmu-miR-136-5p, mmu-miR-466b-3p, mmu-miR-3106-5p, mmu-miR-133a-3p, mmu-miR-669c-3p, mmu-miR-758-3p, mmu-miR-760-3p, mmu-miR-452-3p, mmu-miR-546, mmu-miR-3473a, mmu-miR-3100-3p, mmu-miR-302d-3p, mmu-miR-3089-5p, mmu-miR-690, mmu-miR-434-3p, mmu-miR-298-5p, mmu-miR-15a-5p, mmu-miR-3572-3p,
mmu-miR-467f, mmu-miR-205-5p, mmu-miR-713, mmu-miR-466i-5p, mmu-miR-694, mmu-miR-1912-3p, mmu-miR-344c-3p, mmu-miR-541-5p, mmu-miR-540-3p, mmu-miR-466e-3p, mmu-miR-181a-5p, mmu-miR-3075-5p, mmu-miR-30d-5p, mmu-miR-200a-3p, mmu-miR-378a-3p, mmu-miR-1894-5p, mmu-miR-16-5p, mmu-miR-125b-1-3p, mmu-miR-450b-3p, mmu-miR-466i-3p, mmu-miR-7042-3p, mmu-miR-1941-5p, mmu-miR-302a-3p, mmu-miR-3085-3p, mmu-miR-3057-3p,
mmu-miR-466c-3p, mmu-miR-466p-5p, mmu-miR-654-3p, mmu-miR-3100-5p, mmu-miR-26a-5p, mmu-miR-5135, mmu-miR-3090-3p, mmu-miR-377-3p, mmu-miR-7648-5p, mmu-miR-466l-5p, mmu-miR-96-5p, mmu-miR-497a-5p, mmu-miR-9-5p, mmu-miR-195a-5p, mmu-miR-706, mmu-miR-669o-3p, mmu-miR-221-3p, mmu-miR-1953, mmu-miR-3093-5p, mmu-miR-126a-5p, mmu-miR-878-5p, mmu-miR-295-3p, mmu-miR-384-3p, mmu-miR-146a-5p, mmu-miR-296-3p,
mmu-miR-3102-3p, mmu-miR-466o-3p, mmu-miR-155-5p, mmu-miR-297b-3p, mmu-miR-703, mmu-miR-466k, mmu-miR-30c-5p, mmu-miR-149-5p, mmu-miR-1904, mmu-miR-466f-5p, mmu-miR-1187, mmu-miR-188-5p, mmu-miR-665-3p, mmu-miR-3071-5p, mmu-miR-2183, mmu-miR-6927-3p, mmu-miR-30b-5p, mmu-miR-374b-5p, mmu-miR-410-3p, mmu-miR-1983, mmu-miR-503-5p, mmu-miR-5132-5p, mmu-miR-200b-3p, mmu-miR-3082-5p, mmu-miR-302b-3p,
mmu-miR-882, mmu-miR-466n-3p, mmu-miR-429-3p, mmu-miR-1907, mmu-miR-1958, mmu-miR-182-5p, mmu-miR-362-3p, mmu-miR-345-3p, mmu-miR-1a-3p, mmu-miR-501-3p, mmu-miR-338-5p, mmu-miR-339-5p, mmu-miR-679-5p, mmu-miR-466e-5p, mmu-miR-297c-5p, mmu-miR-204-5p, mmu-miR-500-3p, mmu-miR-30e-5p, mmu-miR-344d-3p, mmu-miR-342-3p, mmu-miR-876-5p, mmu-miR-15b-5p, mmu-miR-6945-3p, mmu-miR-7013-3p, mmu-miR-297b-5p,
mmu-miR-106b-5p, mmu-miR-210-3p, mmu-miR-211-5p, mmu-miR-669m-3p, mmu-miR-5116, mmu-miR-3064-5p, mmu-miR-463-3p, mmu-miR-124-3p, mmu-miR-467g, mmu-miR-3067-5p, mmu-miR-6951-5p, mmu-miR-3062-5p, mmu-miR-466d-3p, mmu-miR-466d-5p, mmu-miR-145b, mmu-miR-190a-5p, mmu-miR-7b-5p, mmu-miR-466a-3p, mmu-miR-134-5p, mmu-miR-3079-5p, mmu-miR-384-5p, mmu-miR-150-5p, mmu-miR-10a-5p, mmu-miR-105, mmu-miR-412-3p,
mmu-miR-34a-5p, mmu-miR-31-5p, mmu-miR-425-5p, mmu-miR-7217-5p, mmu-miR-669a-3p, mmu-miR-669a-3-3p, mmu-miR-20a-5p, mmu-miR-7233-3p, mmu-miR-3105-3p, mmu-miR-466h-3p, mmu-miR-466f-3p, mmu-miR-1188-5p, mmu-miR-301b-3p, mmu-miR-5119, mmu-miR-344-3p, mmu-miR-322-5p, mmu-miR-203-5p, mmu-miR-30a-5p, mmu-miR-10b-5p, mmu-miR-672-3p, mmu-miR-1195, mmu-miR-326-3p, mmu-miR-329-3p, mmu-miR-34b-3p, mmu-miR-1b-5p,
mmu-miR-1199-5p, mmu-miR-759, mmu-miR-297a-5p, mmu-miR-449a-5p, mmu-miR-324-3p, mmu-miR-294-3p, mmu-miR-3065-5p, mmu-miR-3098-3p, mmu-miR-7035-3p, mmu-miR-709, mmu-miR-704, mmu-miR-224-5p, mmu-miR-222-3p, mmu-miR-542-3p, mmu-miR-7026-5p, mmu-miR-344e-3p, mmu-miR-291a-3p, mmu-miR-1928, mmu-miR-17-5p, mmu-miR-671-3p, mmu-miR-680, mmu-miR-712-5p, mmu-miR-466a-5p, mmu-miR-140-5p, mmu-miR-466p-3p,
mmu-miR-143-5p, mmu-miR-122-5p, mmu-miR-340-5p, mmu-miR-1943-5p, mmu-miR-24-3p, mmu-miR-5113, mmu-let-7b-5p, mmu-miR-543-3p, mmu-miR-129-5p, mmu-miR-877-5p, mmu-miR-330-5p

microRNA set: thymus development (GO:0048538)
